Gene set: hics complex
Species: Homo sapiens
Database: Harmonizome dataset COMPARTMENTS Text-mining Protein Localization Evidence Scores
Description: A multisubunit complex involved in cytokinesis. In the yeast Saccharomyces cerevisiae this complex consists of Sho1p, Hof1p, Inn1p and Cyk3p proteins. (Gene Ontology, GO_0044697)
Set type: cellular component
Association: protein-cellular component associations from automated text-mining of biomedical literature
Measurement: association by text-mining

Genes (15):
- KLB (klotho beta)
- CARTPT (CART prepropeptide)
- FKBP5 (FKBP prolyl isomerase 5)
- LAMA3 (laminin subunit alpha 3)
- HLA-E (major histocompatibility complex, class I, E)
- CD163 (CD163 molecule)
- SLC11A2 (solute carrier family 11 member 2)
- CD4 (CD4 molecule)
- HAMP (hepcidin antimicrobial peptide)
- CXCL10 (C-X-C motif chemokine ligand 10)
- BACE1 (beta-secretase 1)
- CYP2E1 (cytochrome P450 family 2 subfamily E member 1)
- MMP3 (matrix metallopeptidase 3)
- HLA-A (major histocompatibility complex, class I, A)
- CRH (corticotropin releasing hormone)
